Organism: Drosophila melanogaster
Source: FlyEnrichr library GO Biological Process GeneRIF
Set type: genes linked to the term through PubMed papers that mention both

Genes (10):
- sNPF (short neuropeptide F precursor)
- Mip (Myoinhibiting peptide precursor)
- CaMKII (Calcium/calmodulin-dependent protein kinase II)
- cac (cacophony)
- Mad (Mothers against dpp)
- GluRIIA (Glutamate receptor IIA)
- Pak (p21-activated kinase)
- SPR (Sex peptide receptor)
- GluRIIB (Glutamate receptor IIB)
- Neto (Neuropilin and tolloid-like)

Gene list: ionotropic glutamate receptor signaling pathway (GO:0035235)
